# PMC10363146-41598 2023 38681 MOESM1 ESM.pdf-490-MYBL2 MYBL2

Organism: Homo sapiens
Source: Enrichr library Rummagene transcription factors
Set type: gene sets mined from supplementary tables of open-access papers
Resource: https://rummagene.com/

Genes (24):
PLBD2, POLR3C, TEX11, SOBP, FBLN7, LAYN, IL31RA, MYRF, TMEM179, ZNF609, HOOK3, GFOD1, HS3ST2, DPY19L1, KRT24, IL1A, FASLG, GRIA1, CBFA2T3, CXCL16, ESYT1, PLAAT5, LYST, FUT7

Study: PMC10363146
